Short stepped shuffling gait
Homo sapiens, Human Phenotype Ontology gene annotations

Identifier: HP:0007311
Synonyms: Short stepped shuffling walk
Parent terms: is a Shuffling gait

Genes with this phenotype in their diseases (17):
- ADH1C (alcohol dehydrogenase 1C (class I), gamma polypeptide): late-onset Parkinson disease (OMIM:168600)
- ATXN2 (ataxin 2): late-onset Parkinson disease (OMIM:168600)
- ATXN3 (ataxin 3): late-onset Parkinson disease (OMIM:168600)
- ATXN8OS (ATXN8 opposite strand lncRNA): late-onset Parkinson disease (OMIM:168600)
- COL2A1 (collagen type II alpha 1 chain): Familial avascular necrosis of femoral head (ORPHA:86820, frequent)
- DCTN1 (dynactin subunit 1): Perry syndrome (OMIM:168605)
- DNAJC6 (DnaJ heat shock protein family (Hsp40) member C6): Atypical juvenile parkinsonism (ORPHA:391411, frequent)
- GBA1 (glucosylceramidase beta 1): late-onset Parkinson disease (OMIM:168600)
- MAPT (microtubule associated protein tau): Progressive supranuclear palsy-pure akinesia with gait freezing syndrome (ORPHA:240094, occasional); late-onset Parkinson disease (OMIM:168600)
- MT-TT (mitochondrially encoded tRNA threonine): late-onset Parkinson disease (OMIM:168600)
- NR4A2 (nuclear receptor subfamily 4 group A member 2): late-onset Parkinson disease (OMIM:168600)
- PODXL (podocalyxin like): Atypical juvenile parkinsonism (ORPHA:391411, frequent)
- PRKAR1B (protein kinase cAMP-dependent type I regulatory subunit beta): PRKAR1B-related neurodegenerative dementia with intermediate filaments (ORPHA:412066, frequent)
- SNCAIP (synuclein alpha interacting protein): late-onset Parkinson disease (OMIM:168600)
- SYNJ1 (synaptojanin 1): Atypical juvenile parkinsonism (ORPHA:391411, frequent); early-onset Parkinson disease 20 (OMIM:615530, 2/2)
- TBP (TATA-box binding protein): late-onset Parkinson disease (OMIM:168600)
- TRPV4 (transient receptor potential cation channel subfamily V member 4): Familial avascular necrosis of femoral head (ORPHA:86820, frequent)
